Disease: frontometaphyseal dysplasia
Species: Mus musculus
Database: Alliance of Genome Resources disease annotations
Description: An otopalatodigital syndrome spectrum disorder characterized by abnormal ossification and skeletal patterning of the axial and appendicular skeleton, facial dysmorphism, urogenital anomalies, and hearing loss.
Identifier: DOID:0111785
Synonyms: FMD
Parent terms: is a otopalatodigital syndrome spectrum disorder
Child terms with annotated genes: frontometaphyseal dysplasia 1 (1); frontometaphyseal dysplasia 2 (1)
Evidence codes: IEA electronic annotation

Associated genes (1):
- Map3k7 (mitogen-activated protein kinase kinase kinase 7): implicated via orthology, IEA based on MAP3K7 (Hsa)

Further genes annotated to more specific terms (1):
Flna
